Organism: Mus musculus
Source: CellMarker 2.0
Tissue: Brain
Condition: normal

Marker genes (2):
- Fabp7 (fatty acid binding protein 7, brain): experiment (PMID 32648004)
- Fgfr3 (fibroblast growth factor receptor 3): experiment (PMID 32648004)

Cell type: Immature astrocyte, Brain
Cell Ontology: CL:0002626
Papers: Macroglial diversity: white and grey areas and relevance to remyelination. Cellular and molecular life sciences : CMLS 2020 (PMID 32648004)
